GO term: endoplasmic reticulum inheritance
Species: Candida albicans SC5314
Database: Gene Ontology annotations
Description: The partitioning of endoplasmic reticulum between daughter cells at cell division.
Identifier: GO:0048309
Synonyms: ER inheritance
Parent terms: is a endoplasmic reticulum organization; is a organelle inheritance
Aspect: biological process
Evidence codes: IBA biological aspect of ancestor

Genes annotated directly (1):
- ICE2: involved in, IBA
